Organism: Homo sapiens
Source: Harmonizome dataset COSMIC Cell Line Gene Mutation Profiles
Set type: cell line
Association: gene-cell line associations by mutation of gene in cell line
Measurement: gene mutation by data aggregation

Genes (1585):
AACS, AARSD1, ABCA1, ABCA10, ABCA13, ABCA3, ABCA5, ABCB4, ABCB5, ABCB7, ABCC2, ABCD1, ABCF1, ABHD1, ACADSB, ACHE, ACIN1, ACOT9, ACSL6, ACTRT1, ADAM21, ADAM22, ADAM32, ADAM7, ADAMTS14,
ADAMTS17, ADAMTS2, ADAMTS20, ADAMTS4, ADAMTS7, ADAMTS9, ADAMTSL2, ADAR, ADCY2, ADCY6, ADCYAP1, ADGRA3, ADGRE5, ADGRG1, ADGRG3, ADGRG4, ADGRL2, ADGRL3, ADNP2, AEBP1, AFAP1, AFF3, AFF4, AFP, AGBL1,
AGER, AGL, AGMO, AGRN, AGXT2, AHNAK, AHNAK2, AIMP1, AK5, AK9, AKAP8, AKAP9, AKR1C1, ALAD, ALDH1A1, ALDH3B2, ALDH6A1, AMDHD2, AMER1, AMOTL1, AMPH, AMY2B, ANAPC1, ANK3, ANKRD11,
ANKRD13D, ANKRD23, ANKRD36, ANKRD36C, ANKRD7, ANKS1A, ANO5, ANO8, ANPEP, ANXA9, AOC2, AOX1, AP1G1, AP1G2, APAF1, APBA1, APC, APOL2, AQP12B, ARAF, ARFGEF1, ARHGAP20, ARHGAP31, ARHGAP36, ARHGAP4,
ARHGAP45, ARHGAP6, ARHGEF10, ARHGEF11, ARHGEF17, ARHGEF18, ARHGEF33, ARHGEF7, ARID4A, ARID4B, ARIH1, ARSG, ARV1, ASB2, ASPM, ASTN2, ASXL3, ATAD5, ATCAY, ATF7IP, ATG2B, ATG5, ATM, ATN1, ATP10A,
ATP13A4, ATP1A3, ATP2B1, ATP2B3, ATP2B4, ATP2C2, ATP6V0A2, ATP6V0E2, ATP6V1C1, ATP8B1, ATP9B, ATR, ATRX, ATXN2, ATXN2L, AVPR2, AXIN2, B4GALT4, B4GALT7, B9D2, BCAS1, BCL9L, BCLAF1, BDP1, BHLHE22,
BICD1, BICD2, BLTP1, BMAL2, BMP1, BMPR2, BNC1, BOD1L1, BRAF, BRCA2, BRCC3, BRD1, BRD3, BRPF1, BRSK2, BRWD1, BRWD3, BSN, BTN2A1, C1QTNF1, C1QTNF12, C1R, C3AR1, C4A, C4B,
C5, C9, CABLES1, CACNA1B, CACNA1D, CACNA1F, CACNA1G, CACNA1H, CACNA2D2, CACNA2D3, CACNG2, CADPS, CALD1, CAMSAP1, CAMTA1, CAND2, CAPN7, CARD14, CARD6, CASP2, CASP8AP2, CAVIN4, CBY2, CC2D2A, CCAR2,
CCDC125, CCDC137, CCDC39, CCDC50, CCDC73, CCDC88C, CCDC9, CCNYL2, CCS, CCT6A, CCT6B, CD276, CD46, CD93, CDC25C, CDC42BPA, CDC50B, CDH15, CDH2, CDH20, CDH23, CDH4, CDK5, CDKN2B, CDYL2,
CEACAM3, CEMIP2, CENPF, CENPS, CEP104, CEP295, CEP63, CEP78, CERS4, CFAP43, CFAP65, CFHR4, CGB1, CHD1, CHD5, CHGB, CHIA, CHMP4C, CHPF2, CHRM1, CHST2, CIMAP1C, CLASP1, CLASP2, CLC,
CLCN2, CLCN4, CLCN5, CLEC18A, CLIP1, CNOT1, CNP, CNTN2, CNTN4, CNTN5, CNTN6, CNTNAP3, CNTNAP3B, COG1, COL11A1, COL11A2, COL14A1, COL15A1, COL16A1, COL18A1, COL1A2, COL3A1, COL4A2, COL4A5, COL5A1,
COL6A1, COL7A1, COL8A1, COLGALT1, COPS3, COPS8, COQ6, COQ8B, CORT, COX7C, COX8A, CPA1, CPA6, CPNE4, CPNE6, CPNE9, CPT1A, CR1L, CR2, CREBBP, CREM, CRNKL1, CRTAC1, CRTC2, CSF3R,
CSMD1, CSMD2, CSPG4, CSTF3, CT47B1, CTBP2, CTCF, CTNNA3, CTNNBL1, CTNND1, CTSB, CTSF, CTSK, CUBN, CUX2, CUZD1, CWC22, CWF19L2, CXCR1, CYFIP2, CYP11B2, CYP1A2, CYP26A1, CYP26C1, CYP3A4,
CYP3A7, CYP4A22, CYP7B1, DAAM2, DAD1, DAGLA, DAPK3, DBH, DBN1, DBX1, DCAF1, DCBLD1, DCC, DCDC1, DCHS1, DCHS2, DCLK3, DDR1, DDX12P, DDX50, DDX55, DDX60, DDX60L, DENND3, DENND4B,
DGKI, DHRS2, DHX30, DHX33, DHX37, DHX40, DIP2C, DIS3, DISC1, DISP3, DLG2, DLG3, DLL4, DMD, DMKN, DMTF1, DMTN, DNAH1, DNAH10, DNAH11, DNAH17, DNAH5, DNAH6, DNAH7, DNAH8,
DNAJA4, DNAJC14, DNM2, DOC2A, DOCK3, DOCK4, DOCK8, DONSON, DOT1L, DPF1, DPF3, DPP6, DRC11, DRD3, DSE, DUS3L, DVL3, DYDC2, DYNC1H1, DYRK1B, E2F8, EBF3, ECHDC2, ECT2, EDN3,
EFCAB14, EFCAB7, EFEMP2, EFHC1, EFNB3, EFS, EGR2, EGR3, EHD2, EHD4, EHF, EHMT1, EHMT2, EIF2AK3, EIF2AK4, EIF3A, EIF4ENIF1, EIF4G1, EIF4H, ELAPOR2, ELFN2, EMILIN3, ENDOD1, EOMES, EPB42,
EPC2, EPHA10, EPHB4, EPHX4, EPS8L3, ERAP2, ERO1B, ESCO1, ESYT1, ETV6, EVPL, EWSR1, EXOC1, EYA2, EYS, EZH1, F8, FAH, FAM110B, FAM111A, FAM117B, FAM124B, FAM13B, FAM178B, FAM182B,
FAM227A, FAM47B, FANCE, FARP2, FASTKD4, FASTKD5, FAT3, FAT4, FBLN2, FBN2, FBN3, FBRS, FBXL18, FBXO10, FBXO28, FBXO40, FBXW9, FCN1, FCRL3, FDXR, FES, FEZF2, FGD6, FGF13, FGFR3,
FHAD1, FILIP1L, FLG, FLJ45831, FLNA, FLNB, FLNC, FLRT1, FMN2, FMR1NB, FOCAD, FOXD4, FOXD4L1, FOXE3, FOXRED2, FRA10AC1, FRAT1, FREM2, FRMD7, FYRD1, FZD4, FZD7, FZD8, GALNT5, GANAB,
GARIN4, GASK1B, GCC2, GCN1, GET4, GFRA3, GHDC, GHRHR, GIGYF1, GIPC1, GJB1, GLB1L2, GLUD2, GLUL, GLYR1, GNA13, GNAT2, GNG3, GNL3L, GNMT, GOLGA6C, GOLGA8F, GOLGB1, GORAB, GPA33,
GPC6, GPR101, GPR12, GPR137, GPR143, GPR156, GPR179, GPR22, GPR3, GPR45, GPR82, GPRASP1, GPX5, GPX6, GRHPR, GRID2, GRIP2, GRK3, GRM1, GRM8, GRP, GSTO1, GTF2A2, GTF3C1, GTPBP10,
GTPBP2, GTSF1L, GZF1, GZMK, H1-6, H2AZ2, H2BC26, HACD4, HAPLN3, HARS1, HAS3, HBS1L, HCN4, HDAC1, HDHD5, HECTD2, HECTD3, HECW1, HERC2, HGFAC, HHLA1, HIPK2, HLA-B, HMCN1, HNF1A,
HNRNPU, HP, HPS4, HPSE2, HR, HS1BP3, HS6ST1, HSD3B2, HSP90AB1, HSPH1, HTR3E, HTRA3, HTT, HUNK, ICAM2, IFIT5, IFT54, IFT56, IGDCC4, IGF1, IGF2R, IGFBP5, IGSF10, IGSF3, IK,
IKBIP, IL12RB2, IL1RAP, IL21R, IL27, INE1, INF2, INPPL1, INSM2, IPO8, IQSEC2, ISG20, ITGA2B, ITGA7, ITGAM, ITIH3, ITPK1, JADE2, JAKMIP2, JAKMIP3, JPT2, KALRN, KANK2, KANK3, KAT14,
KATNIP, KCNC3, KCNE4, KCNG4, KCNH1, KCNH3, KCNH4, KCNJ12, KCNJ4, KCNJ6, KCNK18, KCNV2, KCTD19, KDM2B, KIAA0232, KIAA1210, KIAA1671, KIF18B, KIF19, KIF26B, KIF3C, KIF5B, KIF7, KIFC3, KLHDC8A,
KLHL12, KLHL17, KLHL2, KMT2C, KMT2D, KNDC1, KRT34, KRT71, KRTAP4-16, KRTAP4-6, KRTAP4-9, KTN1, LAMA1, LAMA3, LAMA4, LAMA5, LAMB3, LAMP1, LARGE1, LARGE2, LARP4B, LBR, LCE1C, LCN1, LDB3,
LDHA, LDHC, LDLRAP1, LENG9, LGALS2, LGR4, LGR5, LHX1, LIG4, LILRB2, LIMCH1, LIPE, LIPG, LMAN1, LMBRD2, LMX1A, LONP1, LOXL1, LOXL2, LPA, LPCAT3, LPIN3, LPP, LRAT, LRFN3,
LRP1, LRP1B, LRRC38, LRRC45, LRRC53, LRRC7, LRRC8E, LRRFIP1, LRRTM3, LTA, LTBP1, LY6E, LYPLA2, MACC1, MACO1, MADD, MAF, MAGEA4, MAGEB10, MAGEB2, MAGEC3, MAGEE1, MAGI2, MAN1A1, MAN2A2,
MAN2B1, MAP1A, MAP1B, MAP1LC3B2, MAP2K1, MAP2K5, MAP3K15, MAP3K20, MAP3K21, MAP3K6, MAP7D3, MAPK15, MAPK9, MAPT, MARCHF1, MARCHF10, MARCHF7, MARF1, MARVELD2, MAS1, MASP1, MAST3, MAST4, MC2R, MC3R,
MCC, MCF2L2, MCOLN1, MDGA1, MDN1, MEFV, MEGF6, MEPE, METAP2, METTL16, METTL25B, MEX3A, MEX3B, MFAP1, MFAP4, MFRP, MGAM, MIA2, MICAL1, MIEF1, MLC1, MLH1, MMP1, MMP16, MOSPD3,
MPHOSPH10, MPO, MPRIP, MRGPRF, MRPS25, MRPS27, MRPS31, MRTFB, MTBP, MTIF2, MTMR14, MTMR9, MTR, MTUS2, MUC13, MUC16, MUC17, MUC19, MUC2, MUC21, MUC4, MUC5AC, MUC5B, MVK, MXRA5,
MXRA8, MYCBP2, MYEOV, MYH10, MYH11, MYH13, MYH14, MYH7, MYH8, MYH9, MYL1, MYL3, MYO10, MYO18B, MYO1B, MYO1G, MYO7A, MYRIP, MYT1L, N4BP3, NAF1, NAGPA, NALCN, NANOS1, NARS2,
NBAS, NBEAL2, NCKIPSD, NCOA3, NCOA6, NCOR1, NCOR2, NCR3, NDRG1, NDRG2, NDRG4, NDST1, NDUFS4, NDUFS7, NDUFV3, NEB, NEBL, NECTIN4, NEDD4L, NEK1, NELFA, NEO1, NETO2, NFASC, NFKB1,
NGFR, NIN, NINL, NKIRAS2, NLGN3, NLGN4X, NLRP5, NOBOX, NOD2, NOL4, NOL8, NOLC1, NOP58, NOS3, NOTCH3, NPBWR2, NPHP3, NPHP4, NPHS1, NPR1, NPR2, NPVF, NQO2, NR1D1, NR1I2,
NR5A1, NRP1, NRXN1, NSD1, NSD2, NSF, NTAN1, NTN1, NTNG2, NUDT5, NUP155, NUP188, NUP214, NUP98, NWD1, NXPE2, NXPE3, OAS2, OBSCN, OCRL, OGT, OLFML1, OLFML2A, OPLAH, OR10H2,
OR2J3, OR2S2, OR2T1, OR2T33, OR4C11, OR4C13, OR4K13, OR4K15, OR4N2, OR51A7, OR52E4, OR5AP2, OR5B21, OR5H2, OR5L1, OR5M3, OR6C3, OR6C74, OR6N1, OR6N2, OR7C1, OR8B3, OSBPL2, OSBPL6, OSM,
OSMR, OTC, OTOF, OTOGL, P3H3, P4HTM, PA2G4, PABIR2, PAH, PAK5, PAK6, PALLD, PAN2, PANK1, PAPLN, PAPOLG, PAPPA2, PAPSS2, PARD3, PARP1, PARP12, PARP14, PCCA, PCDH12, PCDH15,
PCDH18, PCDH19, PCDH20, PCDH8, PCDHA5, PCDHA6, PCDHAC1, PCDHB10, PCDHB12, PCDHB7, PCDHB8, PCDHGA10, PCDHGA5, PCDHGB3, PCLO, PCNT, PCOLCE, PDCD1, PDE10A, PDE11A, PDE3A, PDE4D, PDE4DIP, PDE8B, PDLIM5,
PDLIM7, PDS5B, PDX1, PDXDC1, PDZRN3, PDZRN4, PEG3, PER3, PEX16, PGAP6, PGRMC1, PHF13, PHF2, PHF21A, PHF23, PHF3, PHLPP1, PI4KB, PIAS4, PIF1, PIGA, PIGR, PIGZ, PIK3AP1, PIK3C2A,
PIK3C2B, PIK3C2G, PIK3CG, PIK3R1, PIP5K1C, PITPNB, PKD1, PKHD1, PLAC8, PLCB2, PLCB3, PLCD1, PLCL1, PLD5, PNPLA6, PNPLA7, PNPT1, POF1B, POLA1, POLD1, POLD2, POLG, POLM, POLR2E, POM121,
PORCN, POTEC, POTED, POTEF, PPAN, PPAN-P2RY11, PPHLN1, PPM1D, PPM1L, PPM1N, PPP1CC, PPP2R1A, PPP3CC, PPP3R2, PPP6R2, PPRC1, PRAMEF1, PRAMEF11, PRAMEF4, PRAMEF6, PRB4, PRDM10, PRDM11, PRDM9, PRELP,
PRKAA1, PRKAB2, PRKDC, PRLHR, PRND, PROK2, PROKR1, PRPF40B, PRRC2A, PRRC2C, PRRT1, PRRT2, PRRT3, PRRX1, PRSS36, PSD, PSMC3IP, PSMD2, PSMD5, PSME4, PTBP1, PTCH2, PTGER3, PTGES3L-AARSD1, PTK2,
PTPN13, PTPN14, PTPN2, PTPN22, PTPN23, PTPRB, PTPRM, PTPRN2, PTPRS, PTPRU, PUM1, PURB, PXDN, PXDNL, PXK, PYGM, PYHIN1, R3HDM2, RAB11FIP5, RAB28, RAB40C, RAD21, RAD21L1, RAD50, RAD51AP2,
RALGAPA2, RALGPS1, RAMP1, RANBP2, RAP1GAP, RAPGEF1, RAPGEF5, RAPH1, RASSF7, RBM26, RBMXL3, RBP3, RCBTB2, RCC1, RDH13, RDX, RELN, REP15, RERGL, RET, RETSAT, RFNG, RFPL4A, RFX7, RGS12,
RGS14, RGS2, RHCG, RHO, RHOB, RIC8A, RICTOR, RIMBP2, RIN1, RING1, RINL, RIPK2, RIT2, RMND1, RNF115, RNF150, RNF20, RNF213, RNF215, RNF25, RO60, ROBO4, RP1L1, RPA4, RPGRIP1L,
RPL3, RPL36AL, RPN2, RPRD2, RPS2, RRAD, RRBP1, RREB1, RRP12, RRP9, RSF1, RSPH3, RSPH4A, RSPO1, RTN3, RUFY4, RXFP2, RYR1, RYR2, RYR3, S1PR2, SACM1L, SACS, SALL1, SALL3,
SALL4, SAMD9L, SAP130, SARDH, SATB1, SBF1, SBF2, SBNO1, SCAPER, SCEL, SCGB1D4, SCMH1, SCN11A, SCN4A, SCN7A, SCN9A, SCRN1, SCUBE3, SDK1, SEC16A, SEC24C, SEC24D, SEC63, SELENOM, SERINC1,
SERPINE1, SERPINE2, SETD2, SETD5, SFRP1, SFSWAP, SH2B1, SH3BGRL2, SH3D19, SH3TC2, SHANK2, SHBG, SHISA6, SIGLEC10, SIGLEC12, SIRPA, SKIC3, SLAIN2, SLC12A4, SLC12A7, SLC12A8, SLC14A2, SLC16A12, SLC17A7, SLC18A3,
SLC22A1, SLC22A12, SLC22A6, SLC24A3, SLC25A42, SLC25A45, SLC25A52, SLC2A12, SLC2A4, SLC30A1, SLC30A7, SLC32A1, SLC34A2, SLC3A1, SLC45A1, SLC4A11, SLC4A3, SLC4A4, SLC5A10, SLC5A4, SLC5A5, SLC6A19, SLC6A2, SLC7A7, SLC7A8,
SLC8A1, SLC8A2, SLC9A8, SLCO1B3, SLCO4C1, SLFNL1, SLK, SMAD2, SMAP1, SMARCA2, SMARCD3, SMG1, SMPD3, SNAPC4, SND1, SON, SORCS3, SOS2, SOX15, SOX3, SOX30, SOX6, SOX9, SP110, SP140L,
SPACA3, SPATA19, SPATA31A6, SPATA31B1P, SPATA31D1, SPATA31D4, SPATS2, SPCS2, SPDL1, SPECC1, SPEF2, SPEG, SPHKAP, SPTA1, SPTAN1, SPTB, SPTBN2, SRCAP, SRGAP3, SRP54, SRRM1, SSTR1, ST6GAL2, STAG1, STAMBPL1,
STAR, STEAP3, STK4, STK40, STRAP, STX17, STX18, STXBP3, SULF1, SUN3, SUPT3H, SURF1, SUSD5, SV2A, SV2C, SYDE2, SYNE1, SYNE2, SYNJ2, SYNPO, SYT11, SYTL1, SZT2, TACC3, TADA1,
TAF1, TAF15, TAF1A, TAF6L, TARDBP, TAS1R3, TBC1D2, TBC1D22B, TBC1D9B, TBCK, TBX22, TC2N, TCERG1, TCERG1L, TCF7L2, TCHH, TCIRG1, TDRD5, TDRD6, TEKT5, TENM2, TENT5A, TET1, TEX14, TFCP2L1,
TFE3, TG, TGFBR2, TGM2, THBS2, THBS4, THOC1, THOC2, THSD7A, TIAM1, TIE1, TIGD3, TIMD4, TIMM44, TIMP2, TKTL1, TLNRD1, TMC8, TMCC3, TMED6, TMEM132E, TMEM161A, TMEM209, TMEM232, TMEM38B,
TMEM70, TMEM79, TMEM87B, TMEM88, TMPRSS6, TNFRSF10A, TNRC6B, TNS1, TNS2, TNS3, TOR1A, TP53, TP53BP1, TP53INP1, TPBG, TPRA1, TRAK1, TRAPPC10, TRAPPC12, TREM2, TRIM37, TRIM46, TRIM51, TRIM56, TRIM62,
TRIM64B, TRIO, TRIOBP, TRMT1L, TRMT5, TRMT61B, TRO, TRPM2, TRPM8, TRPS1, TRPV1, TSC1, TSGA10, TSHZ1, TSHZ2, TSKU, TSLIG3A, TSNARE1, TSPAN15, TTBK1, TTC6, TTF1, TTK, TTN, TTPAL,
TTYH1, TUBA3C, TUBA3D, TUBG1, TUBG2, TVP23A, TWF2, TXNDC11, TYK2, TYRO3, U2AF1, U2SURP, UBE2S, UBQLN4, UBR2, UBXN10, UBXN7, UCKL1, UGGT1, UGT2B28, UGT3A2, ULBP1, UMODL1, UNC13A, UNC13C,
UNC5D, UNC79, UNKL, UPF3A, URGCP, USF2, USP1, USP11, USP34, USP35, USP38, USP42, USP44, USP6NL, USP9X, UVRAG, VANGL2, VCAM1, VCF2, VEGFA, VILL, VNN2, VPS13A, VPS13B, VPS13D,
VPS8, VRTN, VWA5A, WASF3, WBP1, WBP4, WDR1, WDR11, WDR25, WDR55, WDR5B, WDR6, WDR64, WDR7, WDR90, WDTC1, WFIKKN1, WFIKKN2, WIZ, WNK1, WNK2, WNT2B, WNT4, WNT5A, WNT7B,
WWC3, WWOX, XCR1, XIRP2, XKR4, XPO7, XPOT, XRCC6, XRRA1, XYLT1, YAE1, YTHDC1, YTHDF3, YY1, ZBED4, ZBTB1, ZBTB14, ZBTB24, ZBTB4, ZBTB49, ZBTB9, ZC2HC1A, ZC3H11A, ZC3H12A, ZC3H18,
ZDHHC11, ZDHHC14, ZFHX2, ZFHX4, ZFP64, ZFX, ZHX1, ZIM2, ZMYM1, ZNF134, ZNF20, ZNF202, ZNF208, ZNF213, ZNF236, ZNF253, ZNF256, ZNF257, ZNF28, ZNF317, ZNF32, ZNF324B, ZNF350, ZNF354A, ZNF358,
ZNF37A, ZNF394, ZNF420, ZNF451, ZNF486, ZNF493, ZNF497, ZNF512B, ZNF526, ZNF547, ZNF549, ZNF552, ZNF554, ZNF568, ZNF584, ZNF586, ZNF66, ZNF667, ZNF687, ZNF689, ZNF696, ZNF724, ZNF750, ZNF75D, ZNF772,
ZNF780A, ZNF785, ZNF793, ZNF808, ZNF813, ZNF835, ZNF860, ZNF862, ZNG1A, ZNRF3

Gene set: CL-34
cell line derived from large_intestine (Cancer Cell Line Encyclopedia)
